Organism: Homo sapiens
Source: Harmonizome dataset PFOCR Pathway Figure Associations 2023
Set type: pathway

Genes (7):
MYD88, TLR4, HMGB1, IRF1, MAL, IRF3, CXCL10

Gene list: PMC2929604__F1
Role of TLR4 in hepatic I/R injury (Pathway Figure Optical Character Recognition, )
Study: PMC2929604
Link: https://pfocr.wikipathways.org/figures/PMC2929604__F1.html
